Organism: Homo sapiens
Source: Harmonizome dataset DisGeNET Gene-Disease Associations
Set type: disease
Association: gene-disease associations curated from genetic association studies
Measurement: genetic association by data aggregation from genome-wide association and other genetic association studies

Genes (13):
ACTG2 FHL5 ACTG1 MMP9 ACTBL2 TIMP2 MMP2 POTEM TWIST2 MMP1 A2M ACOT7 SERPINA3

Set: Urethral Intrinsic Sphincter Deficiency
Link: https://www.disgenet.org/browser/0/1/0/C0375381
